# thyroid hormone catabolic process

Organism: Bos taurus
Source: Gene Ontology annotations
Aspect: biological process
Evidence codes: IEA electronic annotation; ISS sequence or structural similarity

The chemical reactions and pathways resulting in the breakdown of any of the compounds secreted by the thyroid gland, largely thyroxine and triiodothyronine.

Genes annotated directly (3):
- DIO1 (iodothyronine deiodinase 1): involved in, IEA
- DIO3 (iodothyronine deiodinase 3): involved in, ISS; IEA
- DIO2 (iodothyronine deiodinase 2): involved in, IEA

Identifier: GO:0042404
Synonyms: thyroid hormone breakdown; thyroid hormone catabolism; thyroid hormone degradation
Parent terms: is a phenol-containing compound catabolic process; is a modified amino acid catabolic process; is a thyroid hormone metabolic process; is a hormone catabolic process
